Compound: dasatinib
Species: Homo sapiens
Database: DrugCentral

Targets (127):
- ABL1 (ABL proto-oncogene 1, non-receptor tyrosine kinase): inhibitor; mechanism of action; pIC50 9.6; kinase
- ABL2 (ABL proto-oncogene 2, non-receptor tyrosine kinase): pKd 9.77; kinase
- ACVR1 (activin A receptor type 1): pKd 6.21; kinase
- ACVR1B (activin A receptor type 1B): pKd 6.48; kinase
- ACVR2A (activin A receptor type 2A): pKd 6.68; kinase
- ACVR2B (activin A receptor type 2B): pKd 6.24; kinase
- ACVRL1 (activin A receptor like type 1): pKd 6.34; kinase
- AURKA (aurora kinase A): pKd 5.03; kinase
- AURKB (aurora kinase B): pIC50 5.19; kinase
- BCR (BCR activator of RhoGEF and GTPase): kinase
- BLK (BLK proto-oncogene, Src family tyrosine kinase): inhibitor; pKd 9.68; kinase
- BMPR1A (bone morphogenetic protein receptor type 1A): pKd 5.15; kinase
- BMPR1B (bone morphogenetic protein receptor type 1B): pKd 7.28; kinase
- BMX (BMX non-receptor tyrosine kinase): pKd 8.85; kinase
- BRAF (B-Raf proto-oncogene, serine/threonine kinase): pKd 6.3; kinase
- BTK (Bruton tyrosine kinase): pKd 8.85; kinase
- CDC42BPA (CDC42 binding protein kinase alpha): pKd 5.7; kinase
- CDC42BPB (CDC42 binding protein kinase beta): pKd 5.68; kinase
- CDC42BPG (CDC42 binding protein kinase gamma): pKd 5.92; kinase
- COQ8A (coenzyme Q8A): pKd 6.72; kinase
- CSF1R (colony stimulating factor 1 receptor): pKd 9.24; kinase
- CSK (C-terminal Src kinase): pKd 9; kinase
- CSNK1E (casein kinase 1 epsilon): pKd 5.82; kinase
- DDR1 (discoidin domain receptor tyrosine kinase 1): pKd 9.16; kinase
- DDR2 (discoidin domain receptor tyrosine kinase 2): pKd 8.52; kinase
- DMPK (DM1 protein kinase): pKd 5.89; kinase
- EGFR (epidermal growth factor receptor): pKd 7.1; kinase
- EIF2AK4 (eukaryotic translation initiation factor 2 alpha kinase 4): pKd 5.8; kinase
- EPHA1 (EPH receptor A1): pKd 8.39; kinase
- EPHA2 (EPH receptor A2): inhibitor; mechanism of action; pKd 9.07; kinase
- EPHA3 (EPH receptor A3): pKd 10.03; kinase
- EPHA4 (EPH receptor A4): pKd 8.92; kinase
- EPHA5 (EPH receptor A5): pKd 9.62; kinase
- EPHA6 (EPH receptor A6): pKd 5.68; kinase
- EPHA8 (EPH receptor A8): pKd 9.62; kinase
- EPHB1 (EPH receptor B1): pKd 9.35; kinase
- EPHB2 (EPH receptor B2): pKd 9.41; kinase
- EPHB3 (EPH receptor B3): pKd 8.16; kinase
- EPHB4 (EPH receptor B4): pKd 9.47; kinase
- EPHB6 (EPH receptor B6): pKd 10.41; kinase
- ERBB2 (erb-b2 receptor tyrosine kinase 2): pKd 5.85; kinase
- ERBB3 (erb-b2 receptor tyrosine kinase 3): pKd 7.74; kinase
- ERBB4 (erb-b2 receptor tyrosine kinase 4): pKd 7.26; kinase
- FGFR1 (fibroblast growth factor receptor 1): pKd 5.43; kinase
- FGFR2 (fibroblast growth factor receptor 2): pKd 5.85; kinase
- FGFR3 (fibroblast growth factor receptor 3): pKd 5.41; kinase
- FGR (FGR proto-oncogene, Src family tyrosine kinase): inhibitor; pKd 9.3; kinase
- FLT1 (fms related receptor tyrosine kinase 1): pKd 5.3; kinase
- FLT3 (fms related receptor tyrosine kinase 3): pKd 5.49; kinase
- FRK (fyn related Src family tyrosine kinase): inhibitor; pKd 9.51; kinase
- FYN (FYN proto-oncogene, Src family tyrosine kinase): inhibitor; mechanism of action; pKd 9.1; kinase
- GAK (cyclin G associated kinase): pKd 8.59; kinase
- HCK (HCK proto-oncogene, Src family tyrosine kinase): inhibitor; pKd 9.46; kinase
- ITK (IL2 inducible T cell kinase): pIC50 6.64; kinase
- JAK2 (Janus kinase 2): pKd 6; kinase
- JAK3 (Janus kinase 3): pKd 6.19; kinase
- KDR (kinase insert domain receptor): pKd 5.54; kinase
- KIT (KIT proto-oncogene, receptor tyrosine kinase): inhibitor; mechanism of action; pKd 9.24; kinase
- LCK (LCK proto-oncogene, Src family tyrosine kinase): inhibitor; mechanism of action; pKd 9.7; kinase
- LIMK1 (LIM domain kinase 1): pKd 6.24; kinase
- LIMK2 (LIM domain kinase 2): pKd 7.07; kinase
- LYN (LYN proto-oncogene, Src family tyrosine kinase): inhibitor; pKd 9.24; kinase
- MAP2K1 (mitogen-activated protein kinase kinase 1): pKd 6; kinase
- MAP2K2 (mitogen-activated protein kinase kinase 2): pKd 5.85; kinase
- MAP2K5 (mitogen-activated protein kinase kinase 5): pKd 8.48; kinase
- MAP3K13 (mitogen-activated protein kinase kinase kinase 13): pKd 5.28; kinase
- MAP3K19 (mitogen-activated protein kinase kinase kinase 19): pKd 7.1; kinase
- MAP3K2 (mitogen-activated protein kinase kinase kinase 2): pKd 6.85; kinase
- MAP3K20 (mitogen-activated protein kinase kinase kinase 20): pKd 7.35; kinase
- MAP3K3 (mitogen-activated protein kinase kinase kinase 3): pKd 6.55; kinase
- MAP3K4 (mitogen-activated protein kinase kinase kinase 4): pKd 6.51; kinase
- MAP3K7 (mitogen-activated protein kinase kinase kinase 7): pKd 5.43; kinase
- MAP4K1 (mitogen-activated protein kinase kinase kinase kinase 1): pKd 6.01; kinase
- MAP4K2 (mitogen-activated protein kinase kinase kinase kinase 2): pKd 5.89; kinase
- MAP4K3 (mitogen-activated protein kinase kinase kinase kinase 3): pKd 6.19; kinase
- MAP4K4 (mitogen-activated protein kinase kinase kinase kinase 4): pKd 5.51; kinase
- MAP4K5 (mitogen-activated protein kinase kinase kinase kinase 5): pKd 7.35; kinase
- MAPK11 (mitogen-activated protein kinase 11): pKd 6.39; kinase
- MAPK12 (mitogen-activated protein kinase 12): pIC50 7; kinase
- MAPK13 (mitogen-activated protein kinase 13): pIC50 7; kinase
- MAPK14 (mitogen-activated protein kinase 14): pKd 7.57; kinase
- MINK1 (misshapen like kinase 1): pKd 6.37; kinase
- MTOR (mechanistic target of rapamycin kinase): pIC50 4.46; kinase
- MYLK2 (myosin light chain kinase 2): pKd 5.46; kinase
- MYT1 (myelin transcription factor 1): pIC50 7.2; transcription factor
- NEK11 (NIMA related kinase 11): pKd 6.33; kinase
- NEK2 (NIMA related kinase 2): pKd 5.19; kinase
- NLK (nemo like kinase): pKd 6.59; kinase
- PDGFRA (platelet derived growth factor receptor alpha): pKd 9.33; kinase
- PDGFRB (platelet derived growth factor receptor beta): inhibitor; mechanism of action; pKd 9.2; kinase
- PIK3CA (phosphatidylinositol-4,5-bisphosphate 3-kinase catalytic subunit alpha): pIC50 4.42; kinase
- PIK3CD (phosphatidylinositol-4,5-bisphosphate 3-kinase catalytic subunit delta): pIC50 4.52; kinase
- PKMYT1 (protein kinase, membrane associated tyrosine/threonine 1): pKd 6.89; kinase
- PTK6 (protein tyrosine kinase 6): pKd 8.11; kinase
- RAF1 (Raf-1 proto-oncogene, serine/threonine kinase): pKd 6.24; kinase
- RET (ret proto-oncogene): pKd 6.41; kinase
- RIPK2 (receptor interacting serine/threonine kinase 2): pKd 7.51; kinase
- SBK1 (SH3 domain binding kinase 1): pKd 5.92; kinase
- SIK1 (salt inducible kinase 1): pKd 8.41; kinase
- SIK2 (salt inducible kinase 2): pKd 8.19; kinase
- SIK3 (SIK family kinase 3): pKd 7.55; kinase
- SLK (STE20 like kinase): pKd 6.14; kinase
- SRC (SRC proto-oncogene, non-receptor tyrosine kinase): inhibitor; mechanism of action; pKd 9.68; kinase
- SRMS (src-related kinase lacking C-terminal regulatory tyrosine and N-terminal myristylation sites): inhibitor; pKd 7.89; kinase
- STK10 (serine/threonine kinase 10): pKd 5.92; kinase
- STK25 (serine/threonine kinase 25): pKd 5.47; kinase
- STK26 (serine/threonine kinase 26): pKd 5.72; kinase
- STK35 (serine/threonine kinase 35): pKd 6.11; kinase
- STK36 (serine/threonine kinase 36): pKd 6.68; kinase
- STK4 (serine/threonine kinase 4): pKd 5.42; kinase
- SYK (spleen associated tyrosine kinase): pKd 5.54; kinase
- TAOK2 (TAO kinase 2): pKd 5.27; kinase
- TAOK3 (TAO kinase 3): pKd 5.64; kinase
- TEC (tec protein tyrosine kinase): pKd 7.89; kinase
- TESK1 (testis associated actin remodelling kinase 1): pKd 7.48; kinase
- TGFBR1 (transforming growth factor beta receptor 1): pKd 6.64; kinase
- TGFBR2 (transforming growth factor beta receptor 2): pKd 5.54; kinase
- TNIK (TRAF2 and NCK interacting kinase): pKd 5.7; kinase
- TNK2 (tyrosine kinase non receptor 2): pKd 8.25; kinase
- TNNI3K (TNNI3 interacting kinase): pKd 7.96; kinase
- TXK (TXK tyrosine kinase): pKd 8.68; kinase
- TYK2 (tyrosine kinase 2): pKd 6.96; kinase
- ULK3 (unc-51 like kinase 3): pKd 5.34; kinase
- VRK2 (VRK serine/threonine kinase 2): pKd 5.49; kinase
- WEE1 (WEE1 G2 checkpoint kinase): pKd 5.15; kinase
- WEE2 (WEE2 oocyte meiosis inhibiting kinase): pKd 6.7; kinase
- YES1 (YES proto-oncogene 1, Src family tyrosine kinase): inhibitor; mechanism of action; pKd 9.52; kinase
